GO term: regulation of centriole-centriole cohesion
Species: Mus musculus
Database: Gene Ontology annotations
Description: Any process that modulates the extent to which the two centrioles within a centrosome remain tightly paired; may be mediated by the assembly and disassembly of a proteinaceous linker.
Identifier: GO:0030997
Parent terms: is a regulation of cell cycle process; part of centrosome cycle
Regulates: regulates centriole-centriole cohesion
Child terms with annotated genes: negative regulation of centriole-centriole cohesion (1)
Aspect: biological process
Evidence codes: IEA electronic annotation; ISO sequence orthology; ISS sequence or structural similarity

Genes annotated directly (2):
- Cep250 (centrosomal protein 250): involved in, IEA; ISO
- Ctnnb1 (catenin beta 1): involved in, ISS; IEA; ISO

Further genes annotated to more specific terms (1):
Nek2
